CHINESE HERBS
Homo sapiens, DGIdb

Targets (4):
- IL1B (interleukin 1 beta): NCI
- IL2RA (interleukin 2 receptor subunit alpha): NCI
- IL6 (interleukin 6): NCI
- XDH (xanthine dehydrogenase): NCI
